Gene list: abnormal renal glomerulus basement membrane morphology
Species: Mus musculus (genes given as human orthologs)
Database: Harmonizome dataset MPO Gene-Phenotype Associations
Description: any structural anomaly of the layer of extracellular matrix that lies between the endothelium of the glomerular capillaries and the podocytes of the inner or visceral layer of the Bowman capsule; it is a fusion of the endothelial cell and podocyte basal laminas and acts as a physical barrier and an ion-selective filter (Mammalian Phenotype Ontology, MP_0011348)
Link: http://www.informatics.jax.org/searches/Phat.cgi?id=MP:0011348
Set type: phenotype
Association: gene-phenotype associations from phenotyping studies of knockout mice
Measurement: association by various assays depending on phenotype

Genes (33):
- GRM1 (glutamate metabotropic receptor 1)
- BCL2L11 (BCL2 like 11)
- MTSS1 (MTSS I-BAR domain containing 1)
- ACTN4 (actinin alpha 4)
- CFH (complement factor H)
- ITGA3 (integrin subunit alpha 3)
- E2F2 (E2F transcription factor 2)
- GDNF (glial cell derived neurotrophic factor)
- WT1 (WT1 transcription factor)
- COL4A5 (collagen type IV alpha 5 chain)
- CD151 (CD151 molecule (Raph blood group))
- PKN1 (protein kinase N1)
- VEGFA (vascular endothelial growth factor A)
- SYK (spleen associated tyrosine kinase)
- NPHS2 (NPHS2 stomatin family member, podocin)
- GSTK1 (glutathione S-transferase kappa 1)
- LMX1B (LIM homeobox transcription factor 1 beta)
- COL4A3 (collagen type IV alpha 3 chain)
- FAS (Fas cell surface death receptor)
- RRM2B (ribonucleotide reductase regulatory TP53 inducible subunit M2B)
- SMAD3 (SMAD family member 3)
- LAMB2 (laminin subunit beta 2)
- PDSS2 (decaprenyl diphosphate synthase subunit 2)
- AGER (advanced glycosylation end-product specific receptor)
- GNE (glucosamine (UDP-N-acetyl)-2-epimerase/N-acetylmannosamine kinase)
- INS (insulin)
- LEP (leptin)
- FOXC2 (forkhead box C2)
- DDR1 (discoidin domain receptor tyrosine kinase 1)
- MYO1E (myosin IE)
- LAMA5 (laminin subunit alpha 5)
- CRIM1 (cysteine rich transmembrane BMP regulator 1)
- ASIP (agouti signaling protein)
